Gene list: HSPA13
Species: Homo sapiens
Database: Harmonizome dataset Pathway Commons Protein-Protein Interactions
Description: heat shock protein 70kDa family, member 13. The protein encoded by this gene is a member of the heat shock protein 70 family and is found associated with microsomes. Members of this protein family play a role in the processing of cytosolic and secretory proteins, as well as in the removal of denatured or incorrectly-folded proteins. The encoded protein contains an ATPase domain and has been shown to associate with a ubiquitin-like protein. [provided by RefSeq, Jul 2008] (NCBI Entrez Gene Database, 6782)
Link: http://www.ncbi.nlm.nih.gov/gene/6782
Set type: interacting protein
Association: protein-protein associations from low-throughput or high-throughput protein-protein interaction data
Measurement: association by data aggregation

Genes (151):
SETD3, BTD, SIAE, SDF2L1, RMI1, L1CAM, PIGS, ERO1A, EMC1, P4HTM, EYS, PCYOX1, HSPH1, ITGA4, LAMC1, COL5A1, PLA2G15, GUSB, STT3A, EFEMP1, POLE4, PLXNB2, G3BP2, SDF2, TOR1A,
DDX6, PSAP, FKBP9, RCN2, HSPA7, ITGB1, CRTAP, STOM, ASAH1, SEL1L, TOR1AIP2, SSR1, EDEM3, ATP1B3, TMEM43, PLOD1, DSG1, MARCKS, BTN2A1, IGF2R, MAN2B1, HYOU1, NUP210, SEC61A1, MOGS,
GBA1, APMAP, VPS37C, CLGN, FBN1, ERP44, SERPINA1, CD44, UBQLN1, SERPINH1, CHAF1B, FKBP10, PDIA5, G3BP1, HSP90B1, CLN5, TSPEAR, TPP1, ECE1, TREML2, TXNDC15, UBQLN2, CALR, CD109, PLOD2,
ACP2, GLMP, HLA-A, RNF126, PPT1, ATP6AP1, PIGT, LSM12, CD36, LAMA5, CTSD, SGSH, GAA, CALU, CD276, SUN2, M6PR, BSG, SCARB1, TXNDC5, HNF4A, DPP7, MCRIP2, PLOD3, H3C2,
MAGT1, DNAJB11, COLGALT1, TUBB, TFRC, FOLR1, BAG6, UBQLN4, LDLR, ADNP, EVL, ITGB2, ITGAV, CASC3, STT3B, FAM133B, LGALS3BP, TUBB4A, NOMO1, GNS, NCEH1, TPBG, CLU, DNASE2, PODXL2,
ITGA5, TMX3, SUMF2, POFUT4, LNPEP, DNAJC3, TAB2, NPC1, NCSTN, SDF4, SCARB2, ITGA3, HSPA6, ADGRE5, SEH1L, LAMP2, SLC3A2, PIGR, LAMP1, HEXA, P3H1, A2M, CLPTM1, UBC, P4HA1,
SUMF1
